Factor: NR1H3 (nuclear receptor subfamily 1 group H member 3) (part 2 of 3)
Species: Homo sapiens
Database: GTRD 20.06
Method: at least one ChIP-seq meta-cluster of the factor in the promoter, -1000 to +100 bp from the transcription start site

Bound genes, continued:
ENSG00000253549 ENSG00000253552 ENSG00000253582 ENSG00000253603 ENSG00000253666 ENSG00000253669 ENSG00000253695 ENSG00000253720 ENSG00000253852 ENSG00000254275 ENSG00000254455 ENSG00000254456 ENSG00000254699 ENSG00000254732 ENSG00000254842 ENSG00000254929 ENSG00000255182 ENSG00000255236 ENSG00000255254 ENSG00000255270 ENSG00000255292 ENSG00000255308 ENSG00000255400 ENSG00000255432 ENSG00000255517
ENSG00000255568 ENSG00000255606 ENSG00000255641 ENSG00000255663 ENSG00000255790 ENSG00000255819 ENSG00000255823 ENSG00000255968 ENSG00000255992 ENSG00000256028 ENSG00000256083 ENSG00000256100 ENSG00000256128 ENSG00000256206 ENSG00000256276 ENSG00000256377 ENSG00000256514 ENSG00000256632 ENSG00000256861 ENSG00000256950 ENSG00000256966 ENSG00000257052 ENSG00000257137 ENSG00000257221 ENSG00000257379
ENSG00000257433 ENSG00000257489 ENSG00000257512 ENSG00000257649 ENSG00000257800 ENSG00000257820 ENSG00000257830 ENSG00000257839 ENSG00000257878 ENSG00000257921 ENSG00000258017 ENSG00000258082 ENSG00000258175 ENSG00000258179 ENSG00000258224 ENSG00000258311 ENSG00000258325 ENSG00000258404 ENSG00000258457 ENSG00000258465 ENSG00000258474 ENSG00000258623 ENSG00000258689 ENSG00000258790 ENSG00000258887
ENSG00000258924 ENSG00000258957 ENSG00000258973 ENSG00000259003 ENSG00000259054 ENSG00000259088 ENSG00000259115 ENSG00000259132 ENSG00000259164 ENSG00000259242 ENSG00000259251 ENSG00000259265 ENSG00000259288 ENSG00000259320 ENSG00000259347 ENSG00000259349 ENSG00000259375 ENSG00000259380 ENSG00000259404 ENSG00000259441 ENSG00000259459 ENSG00000259467 ENSG00000259522 ENSG00000259562 ENSG00000259579
ENSG00000259641 ENSG00000259687 ENSG00000259712 ENSG00000259784 ENSG00000259826 ENSG00000260101 ENSG00000260156 ENSG00000260173 ENSG00000260213 ENSG00000260219 ENSG00000260233 ENSG00000260352 ENSG00000260430 ENSG00000260443 ENSG00000260498 ENSG00000260608 ENSG00000260669 ENSG00000260729 ENSG00000260735 ENSG00000260899 ENSG00000261029 ENSG00000261054 ENSG00000261067 ENSG00000261071 ENSG00000261147
ENSG00000261227 ENSG00000261423 ENSG00000261485 ENSG00000261553 ENSG00000261717 ENSG00000261804 ENSG00000261832 ENSG00000261886 ENSG00000262001 ENSG00000262097 ENSG00000262302 ENSG00000262633 ENSG00000262660 ENSG00000262728 ENSG00000262879 ENSG00000263312 ENSG00000263370 ENSG00000263627 ENSG00000263809 ENSG00000263884 ENSG00000263917 ENSG00000263934 ENSG00000264057 ENSG00000264488 ENSG00000264630
ENSG00000264914 ENSG00000265028 ENSG00000265888 ENSG00000266304 ENSG00000266575 ENSG00000266955 ENSG00000267001 ENSG00000267140 ENSG00000267174 ENSG00000267314 ENSG00000267321 ENSG00000267332 ENSG00000267375 ENSG00000267396 ENSG00000267446 ENSG00000267452 ENSG00000267475 ENSG00000267477 ENSG00000267591 ENSG00000267598 ENSG00000267653 ENSG00000267740 ENSG00000267764 ENSG00000267827 ENSG00000268107
ENSG00000268186 ENSG00000268400 ENSG00000268858 ENSG00000268870 ENSG00000269026 ENSG00000269054 ENSG00000269172 ENSG00000269181 ENSG00000269303 ENSG00000269307 ENSG00000269476 ENSG00000269519 ENSG00000269580 ENSG00000269921 ENSG00000269968 ENSG00000270069 ENSG00000270149 ENSG00000270269 ENSG00000270316 ENSG00000270344 ENSG00000270504 ENSG00000270673 ENSG00000270775 ENSG00000270945 ENSG00000270954
ENSG00000271040 ENSG00000271284 ENSG00000271361 ENSG00000271414 ENSG00000271430 ENSG00000271500 ENSG00000271538 ENSG00000271980 ENSG00000271991 ENSG00000272086 ENSG00000272162 ENSG00000272172 ENSG00000272250 ENSG00000272273 ENSG00000272459 ENSG00000272502 ENSG00000272508 ENSG00000272556 ENSG00000272617 ENSG00000272662 ENSG00000272677 ENSG00000272721 ENSG00000272734 ENSG00000272752 ENSG00000272772
ENSG00000272801 ENSG00000272894 ENSG00000272921 ENSG00000273004 ENSG00000273015 ENSG00000273046 ENSG00000273049 ENSG00000273062 ENSG00000273154 ENSG00000273249 ENSG00000273269 ENSG00000273297 ENSG00000273331 ENSG00000273432 ENSG00000273433 ENSG00000273654 ENSG00000273674 ENSG00000273812 ENSG00000273961 ENSG00000274293 ENSG00000274396 ENSG00000274430 ENSG00000274547 ENSG00000274605 ENSG00000274740
ENSG00000274760 ENSG00000274864 ENSG00000275157 ENSG00000275294 ENSG00000275414 ENSG00000275646 ENSG00000275688 ENSG00000275944 ENSG00000276418 ENSG00000276496 ENSG00000276576 ENSG00000276718 ENSG00000276784 ENSG00000277108 ENSG00000277129 ENSG00000277427 ENSG00000277469 ENSG00000277511 ENSG00000277602 ENSG00000277694 ENSG00000278013 ENSG00000278334 ENSG00000278382 ENSG00000278388 ENSG00000278513
ENSG00000278708 ENSG00000278985 ENSG00000278999 ENSG00000279005 ENSG00000279022 ENSG00000279029 ENSG00000279040 ENSG00000279063 ENSG00000279086 ENSG00000279164 ENSG00000279183 ENSG00000279235 ENSG00000279283 ENSG00000279320 ENSG00000279340 ENSG00000279362 ENSG00000279407 ENSG00000279422 ENSG00000279430 ENSG00000279446 ENSG00000279576 ENSG00000279591 ENSG00000279742 ENSG00000279752 ENSG00000279859
ENSG00000279865 ENSG00000279901 ENSG00000279925 ENSG00000279939 ENSG00000279962 ENSG00000280028 ENSG00000280032 ENSG00000280050 ENSG00000280122 ENSG00000280151 ENSG00000280152 ENSG00000280155 ENSG00000280163 ENSG00000280217 ENSG00000280232 ENSG00000280252 ENSG00000280265 ENSG00000280303 ENSG00000280326 ENSG00000280331 ENSG00000280351 ENSG00000280357 ENSG00000280362 ENSG00000280426 ENSG00000280453
ENSG00000280530 ENSG00000280607 ENSG00000280671 ENSG00000280852 ENSG00000280890 ENSG00000280904 ENSG00000280959 ENSG00000280987 ENSG00000281010 ENSG00000281126 ENSG00000281641 ENSG00000281676 ENSG00000282682 ENSG00000282988 ENSG00000283142 ENSG00000283155 ENSG00000283156 ENSG00000283208 ENSG00000283234 ENSG00000283430 ENSG00000283515 ENTPD1-AS1 ENTPD3-AS1 ENTPD6 ENTR1
ENTREP3 EOLA1 EOLA1-DT EOLA2 EOLA2-DT EPAS1 EPB41L1 EPB41L4A EPB41L4B EPCAM EPHA1 EPHA1-AS1 EPHA2 EPHB3 EPHB6 EPHX2 EPM2A EPN3 EPOR EPRS1 EPS15 EPS15-AS1 EPS8 EPS8L1 EPS8L2
EPS8L3 ERAL1 ERAP1 ERBB2 ERBB3 ERBIN ERCC1 ERCC3 ERCC5 ERCC6L2 ERCC6L2-AS1 EREG ERGIC1 ERGIC2 ERI1 ERLEC1 ERLN ERMARD ERMP1 ERP27 ERVK3-1 ESAM ESAM-AS1 ESF1 ESPN
ESR1 ESRP2 ESRRA ESS2 ESYT1 ESYT2 ETAA1 ETFB ETFDH ETHE1 ETNK1 ETNK1-DT ETS1 ETS2 ETV1 ETV4 ETV6 EVA1A-AS EVA1C EVPLL EWSR1 EXD2 EXD3 EXOC2 EXOC3L4
EXOC5 EXOC6 EXOSC3 EXOSC4 EXOSC6 EXOSC7 EXOSC9 EXPH5 EXT1 EXTL2 EXTL3 EYA1 EYS EZR F12 F2RL1 F3 FAAH2 FAAP20 FAAP24 FABP3 FABP5P3 FADD FADS1 FAF1
FAF2 FAHD1 FAHD2A FAM107B FAM110C FAM111A FAM117B FAM120B FAM131A FAM133B FAM135A FAM13A FAM149A FAM149B1 FAM161B FAM162A FAM174B FAM177B FAM178B FAM187A FAM193B FAM20B FAM216A FAM221A FAM222A-AS1
FAM222B FAM225A FAM227A FAM227B FAM228B FAM25A FAM43A FAM47E FAM76A FAM81A FAM86DP FAM86EP FAM91A1 FAN1 FANCD2 FANCI FANCM FANK1 FANK1-AS1 FARP1 FARP2 FASLG FASN FASTKD1 FASTKD2
FASTKD4 FASTKD5 FAT1 FAU FBXL12 FBXL16 FBXL17 FBXL18 FBXL19 FBXL2 FBXL6 FBXL9P FBXO22 FBXO24 FBXO28 FBXO31 FBXO32 FBXO33 FBXO34 FBXO34-AS1 FBXO36 FBXO38 FBXO4 FBXO46 FBXO47
FBXO48 FBXW8 FCF1 FCRLB FCSK FDFT1 FDX1 FDXR FEM1B FERMT1 FEZ2 FFAR4 FGD3 FGD6 FGF1 FGF14 FGF21 FGF7 FGF9 FGFRL1 FGGY FH FHDC1 FHIP1B FHL1P1
FHL2 FHL3 FIBP FIG4 FIRRE FIRRM FIS1 FKBP14 FKBP15 FKBP2 FKBP3 FKBP8 FKBP9 FLAD1 FLG-AS1 FLII FLJ42393 FLNA FLNB FLOT1 FLRT3 FLVCR2 FMC1 FMC1-LUC7L2 FMN1
FMO5 FMO9P FNBP1L FNBP4 FNDC3A FNDC3B FNIP2 FNTA FNTB FOSB FOSL1 FOSL2 FOSL2-AS1 FOXA1 FOXA3 FOXC1 FOXJ3 FOXK2 FOXL1 FOXN2 FOXN3 FOXP2 FOXP4 FOXP4-AS1 FOXQ1
FOXRED1 FPR1 FRA10AC1 FRAS1 FRAT1 FRG1 FRG1-DT FRG1BP FRG1CP FRG1HP FRMD4B FRMD6 FRRS1 FRS3 FSIP1 FSTL4 FTL FTLP10 FTSJ1 FUCA1 FUCA2 FUNDC2 FURIN FUS FUT1
FUZ FXR1 FXYD3 FXYD6-AS1 FYN FYRD1 FZD1 FZD4 FZD4-DT FZD5 G0S2 G3BP1 G3BP2 G6PC3 G6PD GAB2 GABARAP GABARAPL1 GABRE GABRP GAD1 GADD45A GAL3ST1 GALE GALK2
GALNT10 GALNT12 GALNT4 GALNT8 GALNT9 GAN GANAB GAR1 GAR1-DT GARS1 GAS2 GAS2L1 GAS7 GASK1B GASK1B-AS1 GATA6 GATA6-AS1 GATAD1 GATAD2A GATAD2B GATB GATC GAU1 GBA1 GBP2
GCC2 GCHFR GCKR GCLC GCN1 GCNT3 GCOM1 GDA GDE1 GDF15 GDF9 GDPGP1 GEMIN6 GEMIN7 GFI1B GFM1 GFM2 GFUS GGA1 GGCX GGH GGNBP2 GHDC GHET1 GHITM
GID8 GIGYF2 GIN1 GINS1 GINS3 GIRGL GJB3 GJC2 GLB1L GLCE GLG1 GLIDR GLIPR1 GLIS2 GLIS2-AS1 GLOD5 GLRA1 GLRX GLRX2 GLRX5 GLUD1 GLUD1P3 GLYCTK GMDS GMEB1
GMFB GMPPA GMPR2 GNA12 GNAI2 GNAL GNAQ GNAS GNB2 GNG12-AS1 GNG5 GNL3 GNS GOLGA2 GOLGA3 GOLGA7 GOLM1 GOLM2 GOLPH3 GOLT1A GON7 GORAB GORAB-AS1 GORASP2 GOSR1
GOSR2 GOT2 GPA33 GPAA1 GPALPP1 GPAT3 GPATCH3 GPATCH4 GPATCH8 GPBP1L1 GPCPD1 GPKOW GPN1 GPN3 GPNMB GPR108 GPR137 GPR156 GPR158 GPR160 GPR17 GPR35 GPR37 GPR39 GPR87
GPRC5A GPRC5C GPRC5D-AS1 GPSM2 GPT GPT2 GPX2 GRAMD1A GRAMD1C GRB7 GRHL1 GRHL2 GRHL2-DT GRHL3 GRID1-AS2 GRIK1-AS3 GRPEL2 GRWD1 GS1-24F4.2 GSAP GSE1 GSK3A GSN GSPT1 GSTA4
GSTCD GSTK1 GSTP1 GTF2B GTF2E1 GTF2H3 GTF2H4 GTF2I GTF2IRD1 GTF3C2 GTF3C2-AS2 GTF3C3 GTF3C5 GTPBP2 GTPBP3 GTPBP8 GUCD1 GUK1 GUSB GUSBP1 GUSBP5 GVQW3 H1-10 H1-4 H2AC10P
H2AC11 H2AC12 H2AC16 H2AC17 H2AC20 H2AC21 H2AC4 H2AC6 H2AC7 H2BC10 H2BC11 H2BC12 H2BC16P H2BC17 H2BC21 H2BC4 H2BC6 H2BC7 H2BC9 H3-3B H3C10 H3C12 H4C1 H4C11 H4C12
H4C13 H4C16 H4C2 H4C3 H4C4 H4C5 H4C8 HADH HAGH HAGLR HAL HAS2 HAS3 HASPIN HAUS2 HAUS3 HAUS5 HAUS5-DT HAUS8 HAX1 HBP1 HBS1L HCAR2 HCG15 HCG20
HCG25 HCG27 HCG9 HCP5 HDAC2 HDAC5 HDAC7 HDAC9 HDDC3 HDGF HDGFL2 HEATR1 HEBP2 HECTD1 HECTD3 HECW1 HECW2-AS1 HEG1 HELQ HELZ HEMK1 HEPH HEPHL1 HERC3 HERC4
HERC5 HERPUD2 HERPUD2-AS1 HES1 HES4 HES5 HEXA HEXA-AS1 HEXB HEXIM1 HEXIM2 HEXIM2-AS2 HGD HHLA2 HIBADH HIF1A HIF1AN HIGD2B HIKESHI HINT1 HINT2 HINT3 HIPK1 HIPK1-AS1 HIRA
HISLA HIST1H3B HIST1H3C HLA-DMA HLA-DOB HLA-G HLA-V HM13 HMCES HMGB1 HMGB2 HMGCR HMGN1 HMGN2 HMGN4 HMGN5 HMGXB3 HMOX1 HMOX2 HNF1A HNF1A-AS1 HNF4A HNMT HNRNPAB HNRNPD
HNRNPF HNRNPH3 HNRNPK HNRNPLL HNRNPU HNRNPUL1 HOOK2 HOPX HOTAIR HOTAIRM1 HOXA-AS3 HOXA10-AS HOXA11 HOXA11-AS HOXA3 HOXA5 HOXA6 HOXA9 HOXB3 HOXB4 HOXC10 HOXC4 HOXC5 HOXC6 HOXC9
HPCAL1 HPGD HPN HPS1 HRCT1 HRH1 HS1BP3-IT1 HSD11B1-AS1 HSD17B11 HSD17B12 HSD17B14 HSD17B2 HSD3B1 HSD52 HSP90AB1 HSPA1A HSPA1B HSPA1L HSPA2 HSPA2-AS1 HSPA5 HSPA5-DT HSPA6 HSPA8 HSPB1
HSPBAP1 HSPBP1 HSPD1 HSPE1 HSPE1-MOB4 HSPH1 HTD2 HTR1A HTR3A HTR5A HTRA2 HUS1 HYAL2 HYCC2 HYI HYI-AS1 IBTK ICE1 ICE2 ICMT ICMT-DT ID1 ID2 ID2-AS1 ID3
IDH1 IDH1-AS1 IDH3A IDH3B IDS IER2 IER3 IER5 IFI27 IFI35 IFI6 IFIT1 IFNGR1 IFRD1 IFT172 IFT20 IFT38 IFT46 IFT52 IFT56 IFT74 IFT74-AS1 IFT88 IGF2BP2 IGF2BP3
IGFBP6 IGFL2 IGFL2-AS1 IGFL4 IGHMBP2 IGLC1 IGSF21 IGSF23 IGSF9 IGSF9B IK IKBKG IKZF2 IKZF3 IKZF4 IKZF5 IL13RA1 IL15RA IL17RC IL18 IL1B IL1RAP IL1RN IL20RB IL22RA1
IL32 IL36RN IL4I1 IL5 IL6R ILF2 ILRUN IMMT IMPDH2 INAVA ING1 ING2 ING2-DT ING4 ING5 INHBE INKA2 INO80 INO80B INO80B-WBP1 INO80C INO80D INPP1 INPP4B INPP5D
INPP5K INSIG2 INTS10 INTS12 INTS14 INTS2 INTS5 INTS6 INTS6-AS1 INTS7 INTU IPO11 IPO4 IPO8 IPPK IQANK1 IQCH IQCH-AS1 IQCK IQCN IQGAP2 IQSEC2 IRAG1 IRAG1-AS1 IRF2BP1
IRF2BP2 IRF2BPL IRF3 IRF9 IRGQ IRS1 IRS2 ISCA1 ISG15 ISG20 ISG20L2 ISLR2 IST1 ITCH ITFG2 ITFG2-AS1 ITGA1 ITGA3 ITGA7 ITGA9-AS1 ITGAE ITGAV ITGAX ITGB1 ITGB1-DT
ITGB3BP ITGB5 ITGB6 ITGB8 ITGBL1 ITPKC ITPR2 ITPRID1 ITSN2 IVL IVNS1ABP IWS1 JADE1 JADE2 JAK2 JAML JARID2-AS1 JMJD1C JMY JOSD2 JPX JRK JRKL JUN JUNB
JUP KALRN KANSL2 KANSL3 KAT14 KAT5 KAT6A KAT8 KATNA1 KATNBL1 KAZALD1 KAZALD1-DT KBTBD4 KBTBD6 KBTBD6-DT KBTBD7 KCNAB2 KCNG3 KCNIP2 KCNIP2-AS1 KCNIP4 KCNJ11 KCNK1 KCNK10 KCNQ1OT1
KCP KCTD11 KCTD16 KCTD20 KCTD5 KCTD7 KDF1 KDM1A KDM2A KDM3A KDM3B KDM4A KDM4B KDM4D KDM5A KDM5B KDM5C KDSR KEAP1 KHDC4 KIAA0319 KIAA0753 KIAA0825 KIAA1143 KIAA1217
KIAA1586 KIF11 KIF15 KIF1B KIF23-AS1 KIF27 KIF2A KIF3B KIFBP KIFC2 KIFC3 KITLG KLC1 KLC2 KLC4 KLF3 KLHDC10 KLHDC4 KLHDC7A KLHL12 KLHL20 KLHL4 KLK10 KLK13 KLK6
KLK8 KLK9 KLKP1 KLRC2 KLRC3 KLRK1 KMO KMT2A KMT2B KMT2C KMT5A KNL1 KNOP1 KNSTRN KNTC1 KPNA1 KPNA4 KPNA5 KPNA7 KPNB1 KPNB1-DT KRABD2 KRAS KREMEN1 KRR1
KRT10 KRT10-AS1 KRT13 KRT14 KRT16 KRT17 KRT18P57 KRT19 KRT20 KRT5 KRT7 KRT7-AS KRT8 KRT8P22 KRTAP2-4 KRTAP2-5P KRTAP3-1 KRTAP4-7 KRTAP5-7 KRTCAP2 KRTCAP3 KSR1 KYAT1 L3MBTL1 LACTB2
LAD1 LAMA2 LAMA3 LAMA4 LAMA5 LAMA5-AS1 LAMB3 LAMB4 LAMC2 LAMP1 LAMTOR2 LAMTOR3 LAPTM4A LARP1 LARP6 LARP7 LARS1 LARS2 LAS1L LASP1 LAT LAT2 LATS2 LAX1 LBH
LBHD1 LBX2-AS1 LCN2 LDB1 LDHA LDLR LDLRAD4 LEKR1 LEMD3 LENG1 LENG9 LEO1 LETM2 LETMD1 LFNG LGALS1 LGALS2 LGALS3BP LGALS4 LGALS8 LGALS8-AS1 LGALS9C LGALSL LGI4 LHFPL5
LIG1 LIG4 LIMA1 LIMCH1 LIMK1 LIMK2 LIMS1 LIMS1-AS1 LIN37 LIN54 LIN7C LINC00052 LINC00112 LINC00161 LINC00184 LINC00240 LINC00365 LINC00460 LINC00466 LINC00479 LINC00486 LINC00504 LINC00513 LINC00543 LINC00572
LINC00578 LINC00589 LINC00592 LINC00616 LINC00632 LINC00642 LINC00662 LINC00687 LINC00706 LINC00853 LINC00857 LINC00869 LINC00886 LINC00921 LINC00939 LINC00957 LINC00974 LINC01011 LINC01013 LINC01091 LINC01101 LINC01124 LINC01126 LINC01128 LINC01132
LINC01133 LINC01140 LINC01144 LINC01149 LINC01152 LINC01159 LINC01204 LINC01270 LINC01342 LINC01350 LINC01354 LINC01392 LINC01393 LINC01409 LINC01426 LINC01431 LINC01482 LINC01483 LINC01485 LINC01504 LINC01537 LINC01547 LINC01549 LINC01559 LINC01569
LINC01607 LINC01619 LINC01635 LINC01697 LINC01708 LINC01730 LINC01767 LINC01770 LINC01775 LINC01778 LINC01819 LINC01823 LINC01843 LINC01844 LINC01852 LINC01864 LINC01895 LINC01909 LINC01910 LINC01932 LINC01962 LINC01970 LINC01978 LINC02009 LINC02014
LINC02015 LINC02026 LINC02028 LINC02029 LINC02068 LINC02098 LINC02166 LINC02205 LINC02243 LINC02253 LINC02288 LINC02343 LINC02352 LINC02361 LINC02366 LINC02410 LINC02432 LINC02453 LINC02473 LINC02518 LINC02541 LINC02547 LINC02569 LINC02579 LINC02593
LINC02608 LINC02611 LINC02614 LINC02615 LINC02709 LINC02739 LINC02742 LINC02747 LINC02756 LINC02777 LINC02815 LINC02831 LINC02833 LINC02846 LINC02882 LINC02889 LINC02897 LINC02901 LINC02950 LINC02961 LINC02971 LINC02983 LINC02984 LINC02985 LINC02987
LINC03002 LINC03009 LINC03011 LINC03016 LINC03033 LINC03040 LINC03064 LINC03065 LINC03146 LINC03235 LINGO1 LINS1 LIPE LIPH LLGL2 LLPH LLPH-DT LMAN1L LMBR1 LMBR1L LMBRD1 LMCD1 LMF2 LMNA LMNTD2
LMO4 LMO7 LMTK1 LMTK2 LNCATV LNCMB1 LNX1 LNX1-AS2 LOC100128362 LOC100128770 LOC100129434 LOC100129589 LOC100129607 LOC100130801 LOC100131496 LOC100419318 LOC100420647 LOC100420775 LOC100506405 LOC100507250 LOC100652758 LOC101926907 LOC101927018 LOC101927259 LOC101927269
LOC101927588 LOC101927608 LOC101927769 LOC101927993 LOC101928008 LOC101928053 LOC101928565 LOC101928708 LOC101928881 LOC101928924 LOC101929106 LOC101929408 LOC101929470 LOC101929488 LOC101929657 LOC101929698 LOC102723834 LOC105369167 LOC105369306 LOC105369728 LOC105369885 LOC105369908 LOC105370532 LOC105370764 LOC105370777
LOC105370792 LOC105370969 LOC105371006 LOC105371240 LOC105371773 LOC105371899 LOC105372165 LOC105372295 LOC105372424 LOC105372480 LOC105372710 LOC105372988 LOC105373496 LOC105374041 LOC105375070 LOC105378933 LOC107984010 LOC107985535 LOC112267969 LOC124900192 LOC124900267 LOC124900268 LOC124900275 LOC124900291 LOC124900316
LOC124900322 LOC124900329 LOC124900339 LOC124900414 LOC124900476 LOC124900530 LOC124900562 LOC124900883 LOC124901355 LOC124901405 LOC124901619 LOC124901990 LOC124902108 LOC124902178 LOC124902453 LOC124902629 LOC124902769 LOC124903031 LOC124903074 LOC124903629 LOC124903667 LOC124903956 LOC124904151 LOC124904542 LOC124904613
LOC124904631 LOC124904634 LOC124904695 LOC124904890 LOC124905013 LOC124905119 LOC124906209 LOC124907880 LOC124909376 LOC124909425 LOC127814295 LOC284788 LOC388282 LOC389602 LOC390332 LOC613206 LOC642474 LOC646012 LOC730338 LOC730668 LOC93429 LOH12CR2 LONP2 LONRF1 LONRF3
LOX LOXL1 LOXL1-AS1 LPAR6 LPCAT3 LPCAT4 LPIN1 LPIN3 LPP LRATD2 LRBA LRCH1 LRCH3 LRCH4 LRIG2 LRIG3 LRP1 LRP11-AS1 LRP3 LRP4-AS1 LRP6 LRPPRC LRR1 LRRC1 LRRC14
LRRC23 LRRC28 LRRC31 LRRC36 LRRC37A5P LRRC40 LRRC47 LRRC49 LRRC51 LRRC52-AS1 LRRC57 LRRC59 LRRC66 LRRC74A LRRC8A LRRN3 LRRN4 LRRTM4 LRRTM4-AS1 LRSAM1 LSG1 LSM1 LSM2 LSM5 LSM8
LSP1 LTA4H LTB4R2 LTBP1 LTBP3 LTBP4 LTBR LTN1 LTO1 LUC7L2 LUCAT1 LURAP1L-AS1 LXN LY6G5C LY75 LY75-CD302 LYPD3 LYPLA2 LYSMD1 LYZ LZIC LZTFL1 LZTS3 MAB21L4 MACC1
MACROD1 MACROD2 MAD1L1 MAD2L1BP MADD MAFF MAFG MAFK MAGED1 MAGI1-IT1 MAGOH MAGOH-DT MAGOHB MAIP1 MAL2 MALAT1 MALL MALRD1 MALSU1 MAMDC2-AS1 MAML2 MAML3 MAN1A2 MAN2A2 MAN2C1
MANCR MANSC1 MAOA MAP1LC3B MAP1S MAP2K1 MAP2K3 MAP2K6 MAP3K11 MAP3K13 MAP3K20 MAP3K20-AS1 MAP3K3 MAP3K4-AS1 MAP3K5 MAP3K7 MAP3K8 MAP3K9 MAP3K9-DT MAP4K5 MAPK10 MAPK13 MAPK14 MAPK3 MAPK6
MAPK6-DT MAPK8 MAPK8IP2 MAPK8IP3 MAPKAPK5 MAPKAPK5-AS1 MAPKBP1 MARCHF10 MARCHF5 MARCKS MARF1 MARK4 MARS1 MASP1 MAST2 MAST4 MASTL MAT2B MATCAP2 MATR3 MAVS MAX MAZ MB MBD5
MBD6 MBLAC1 MBLAC2 MBNL1 MBNL2 MBOAT7 MBP MBTPS2 MC1R MCC MCCC1 MCCC2 MCEE MCF2L MCF2L2 MCFD2 MCL1 MCM10 MCM3 MCM7 MCM8 MCM8-AS1 MCRIP2 MCRS1 MCTP1
MDC1 MDH1 MDH1B MDH2 MDM2 MDP1 ME1 MECOM MED14 MED17 MED18 MED20 MED22 MED23 MED24 MED25 MED28 MED28-DT MED30 MED4 MEF2A MEF2C MEF2D MEGF8 MEIS1
MEIS2 MEMO1 MEPCE MESD MESP1 MEST MET METAP1 METAP2 Metazoa_SRP METRNL METTL1 METTL13 METTL15 METTL18 METTL25 METTL25B METTL2A METTL2B METTL3 METTL4 METTL8 METTL9 MFAP1 MFAP4
MFF MFF-DT MFN1 MFSD11 MFSD6 MGAM2 MGAT4B MGAT4C MGAT5 MGME1 MGP MGST1 MGST2 MGST3 MIA2 MIA3 MIAT MICA MICAL2 MICALL1 MID2 MIDEAS MIDN MIEF1 MIEN1
MIF MIGA1 MIGA2 MILR1 MINCR MINDY1 MIPEP MIPEPP3 MIR1250 MIR1293 MIR1538 MIR155HG MIR185 MIR1915 MIR1915HG MIR193BHG MIR194-1 MIR194-2HG MIR200A MIR203A MIR211 MIR2113HG MIR2276 MIR22HG MIR3065
MIR3131 MIR3143 MIR3165 MIR3189 MIR320A MIR34AHG MIR3613 MIR3617 MIR3619 MIR3649 MIR378H MIR3926-2 MIR3928 MIR3929 MIR4259 MIR4276 MIR4277 MIR4458HG MIR4470 MIR4492 MIR449C MIR4505 MIR4510 MIR4512 MIR4519
MIR4521 MIR4531 MIR4664 MIR4669 MIR4673 MIR4674 MIR4710 MIR4727 MIR4754 MIR5087 MIR5091 MIR5188 MIR5197 MIR548AL MIR548AQ MIR548X2 MIR549A MIR550B1 MIR567 MIR5684 MIR5687 MIR584 MIR587 MIR6081 MIR615
MIR657 MIR676 MIR6797 MIR6821 MIR6853 MIR6860 MIR6877 MIR7-3 MIR7-3HG MIR759 MIR760 MIR762HG MIR8059 MIR9-3HG MIRLET7IHG MISFA MISP MITD1 MITF MIX23 MKKS MKLN1 MKNK2 MKRN1 MLEC
MLKL MLLT10 MLLT6 MLPH MMEL1 MMP1 MMP10 MMP15 MMP20-AS1 MMP24OS MMP7 MMRN2 MMS22L MMUT MNAT1 MNMIP1 MNS1 MNT MOCS3 MOGAT3 MORC2 MORF4L1 MORF4L2 MOSPD1 MOV10
MPG MPHOSPH10 MPHOSPH10P1 MPHOSPH6 MPHOSPH9 MPIG6B MPLKIP MPP1 MPZL2 MRFAP1 MRFAP1L1 MRM1 MRNIP MRNIP-DT MRO MROCKI MROH7 MROH7-TTC4 MRPL1 MRPL11 MRPL12 MRPL13 MRPL17 MRPL18 MRPL2
MRPL20 MRPL21 MRPL22 MRPL24 MRPL27 MRPL28 MRPL3 MRPL30 MRPL34 MRPL35 MRPL36 MRPL38 MRPL39 MRPL40 MRPL41 MRPL42 MRPL43 MRPL44 MRPL45 MRPL46 MRPL47 MRPL49 MRPL53 MRPL57 MRPL58
MRPL9 MRPS10 MRPS11 MRPS12 MRPS14 MRPS15 MRPS16 MRPS17 MRPS18B MRPS18C MRPS2 MRPS21 MRPS22 MRPS23 MRPS24 MRPS27 MRPS31 MRPS31P5 MRPS33 MRPS34 MRPS35 MS4A15 MSANTD3 MSANTD4 MSL2
MSLN MSMB MSN MSRB1 MST1L MST1R MTA1 MTA2 MTAP MTARC2 MTBP MTCYBP23 MTERF1 MTERF3 MTERF4 MTF2 MTG1 MTG2 MTHFD1L MTHFD2 MTHFD2L MTHFS MTIF2 MTIF3 MTLN
MTMR11 MTMR12 MTMR2 MTMR3 MTMR4 MTMR9 MTND1P9 MTOR MTPN MTREX MTRF1 MTRFR MTX1 MTX3 MUC12-AS1 MUC13 MUC15 MUC21 MUC5AC MUCL1 MUCL3 MUL1 MUS81 MX2 MXD1
MXI1 MYADM MYBPC1 MYCBP2 MYCBP2-AS1 MYCL MYD88 MYDGF MYEOV MYH14 MYH9 MYL11 MYL12-AS1 MYL12A MYL12B MYL6 MYL6B MYNN MYO10 MYO15B MYO18A MYO19 MYO1B MYO1D MYO1E
MYO5B MYO7B MYO9B MYOM1 MYOM2 MYOM3 MYRFL MYZAP N4BP1 NAA15 NAA20 NAALADL2 NABP1 NABP2 NACA NACA4P NADK NAGLU NAGPA NALT1 NAMPT NAMPT-AS1 NANP NANS NAPA
NAPB NAPEPLD NAPG NAPRT NARS1 NAT10 NAT8 NAV3 NAXD NBAS NBEAL2 NBPF1 NBR2 NCAPG2 NCAPH2 NCBP2 NCBP2AS2 NCBP3 NCEH1 NCKAP5L NCMAP NCOA2 NCOA3 NCOA4 NCOA7
NCOA7-AS1 NCOR2 NCSTN NDC80 NDE1 NDP NDRG1 NDUFA11 NDUFA12 NDUFA2 NDUFA7 NDUFA9 NDUFAF1 NDUFAF5 NDUFAF6 NDUFAF7 NDUFB3 NDUFB5 NDUFB6 NDUFB7 NDUFB9 NDUFC1 NDUFC2 NDUFC2-KCTD14 NDUFS1
